HCC2998
Homo sapiens, Harmonizome dataset DepMap CRISPR Gene Dependency

Link: https://depmap.org/portal/cell_line/ACH-001081
Set type: cell line
Association: gene-cell line associations by sensitivity of cell line to gene knockdown
Measurement: relative cell proliferation

Genes (1169):
CFHR5, TLR10, TCAIM, RIC8B, FAM3B, MORC1, ZNF773, LACC1, C4BPA, CCDC172, SERPINI1, BBOX1, MAGEB1, BTBD18, ARHGDIB, GRAMD1C, CRYL1, MGAT4C, TMEM225, DDIT4, AK9, MPP7, WIPI1, KRT3, ITK,
TAGAP, C1GALT1C1, B2M, C4orf36, TNNT3, FOXA3, FABP3, TMPRSS11F, SNX24, ADARB2, SNX3, COL3A1, LRRC49, IL25, HSD17B13, RARRES1, PARD6A, AREL1, TRMT11, SFT2D1, RFPL2, CMA1, CR2, BEAN1, KRT222,
SEMA3E, FBP2, FAM217A, C4orf51, DPYSL3, ARFIP2, ZNF527, ATG13, ZBTB6, TUBAL3, NDP, PDGFRL, ADK, FER, CCDC112, LRRC18, C18orf32, KLF15, SYCP3, MSH4, EBLN2, MEDAG, ANXA10, PLEK2, TFF1,
SUCNR1, RCHY1, LRRIQ1, DGAT2, BCO1, ZNF519, GSX1, VNN1, ADAMTS6, OSBPL11, CETN2, ZNF350, AMZ2, SOST, BZW2, RGS17, ASPA, SLCO1A2, STAM, KPNA3, PABIR2, BEX3, DEFB128, TAS2R43, KRTAP16-1,
HS3ST6, LRRC70, TFF2, RTL4, SPARCL1, KIAA0232, RNASE7, AP4S1, MTHFD2L, ZNF45, MAT2B, FNDC3A, PTPRR, GPR19, F11, TTBK2, MRGPRX1, TNFRSF10D, CACNB4, H4C6, TMEM17, ZNF410, MSRB3, LYLDT1, ATG14,
SALL2, SLC1A4, PTAFR, CDKL2, LEKR1, SLC4A1, CD300LG, ILDR2, ATP4B, GPR65, FGF23, CPNE6, ZNF728, CFI, TNP1, CDX2, PRDX3, GCG, ELOVL2, SNX16, ZNF878, ARL14, HCN3, ALDH5A1, ALDH3B2,
ALMS1, BNIP3L, NDUFS4, ADGRG7, TRMT10B, DMWD, CRYZ, MARVELD2, DCSTAMP, KCTD19, C3orf52, HINT3, CD46, MUSK, CARD18, AS3MT, RALGPS1, SEC24B, GUCA1C, ZNF25, DAPL1, TAX1BP1, LRSAM1, DNASE1L1, C1QB,
SYT2, ANXA1, STX19, MMP16, PKIA, CDH5, CISD2, CYP39A1, TMEM45B, TRIM68, DIO1, CEACAM21, LUM, DUSP16, FGF10, TNFSF13B, SHISAL2B, RTP5, IFNA10, SLC39A2, PTPN4, PHTF2, PLEKHG7, DHRS2, NOL4,
ARMS2, PSG11, TCN1, ATG101, STK33, VRK2, GLYATL2, ARMCX4, DENND4C, MCMDC2, NAPEPLD, C1QTNF6, CNTN2, CNTD1, CAB39L, NOX3, PADI4, RAMP2, RPS6KA6, TRHR, FOXN2, RXFP4, ARMC3, TMEM209, POPDC3,
C1QL1, WFDC9, IQCB1, GALNTL5, ANKS4B, TTC24, ATP5MC3, AVL9, KRTAP21-3, NTHL1, AADAC, RGSL1, UST, LDHC, NAA16, ZNF791, ABCG1, KYAT1, PCBD1, DNAJA2, INPP5F, DYNAP, MS4A14, ACY1, CDK16,
EBAG9, DMXL1, RNF24, KCTD1, NPPA, FLVCR1, CYP2C19, IDH2, TMEM45A, ANKRD62, TRAK2, SLC35B3, CETN3, ADCY10, TEX46, ZFP30, MMP19, SDHAF4, SPRED1, SOAT1, GPR52, GLUL, TPPP2, BLMH, CHST14,
ENDOU, FAM204A, DAPK2, CD247, ATP6V1G3, MRS2, ZNF844, LY6G5B, UGT8, CMTM3, APOL1, CLEC7A, HEBP1, ADIRF, TANK, NEK5, SLC22A25, OSBPL9, IL26, PLK2, MMAA, PBOV1, ZNF438, PARM1, GFAP,
ODF2, ZNF843, CYP8B1, GML, PIP, HPGDS, DPEP2, IL20RB, ABHD10, NFX1, PATL2, SERPINB7, SLC17A1, CYP20A1, RD3, ZSCAN29, AP1AR, ZNF221, ZNF253, MYO1B, NME7, OVOL1, CBFA2T3, ZNF69, GARIN1B,
CCR7, CYLC1, LYAR, CDHR3, NAALAD2, AKAP14, MEI1, LRRFIP1, GNB4, CNTN1, SLFN14, ELAVL4, BOLL, PRR4, FSD2, MOCOS, RNF220, H2AP, C20orf141, TPTE2, ZNF366, SLC46A3, SLC35H1, CRHR1, NT5DC1,
LONRF2, PLEKHH2, TMEM144, CD300A, PPP1R1C, ADORA2A, IL7R, DDIT4L, TEX11, TSGA13, RNF144B, MORN2, PVALB, NTNG2, FHDC1, ZNF20, GASK1A, DRAM2, HIGD1C, GABRA4, CASK, YY1AP1, MBOAT1, KRABD2, HMG20A,
STK38, SLC25A44, TCEAL3, FXYD5, KRT76, DTX3, LYRM7, CPA3, CRB1, KRTAP21-2, MICU3, CFAP70, SYNRG, DCP1B, ZNF461, SDS, ITGAE, NSG1, ZNF484, P2RX6, TMEM51, FCRL4, RCN1, TLR4, KRTAP12-2,
NTRK1, DNAJB14, IDS, HP1BP3, ASAH2, STEAP1B, GNLY, TECTB, RHOU, WSB2, TRAK1, LONRF1, ENG, ZFP37, ZNF556, CACNG3, KRTAP9-9, TOGARAM2, KLRC3, CXCL14, ELMOD2, CPLX4, ALAS2, CALU, UGT2A1,
POMK, SSBP2, RNASEL, ZNF860, ANGPT4, TTC17, GPR137C, ADIPOR1, WDR19, SPRR4, NPFFR1, KIRREL2, HOMER1, ENTREP3, VAMP7, PACSIN2, AKAIN1, TMEM150C, LEO1, PARP3, TBL2, DIPK1C, ARL6, SLC16A9, NACC2,
CYB561D2, GSG1, MCCC2, STING1, CCNB3, ZCCHC17, CHCT1, STBD1, KLHL28, TSC1, NEU3, IL4, ZNF263, GPR180, CIB3, SELENOK, DAG1, ZNF749, MTA1, FSTL5, SCRN3, SELL, EPOR, ZNF770, MFGE8,
EYS, PFKFB1, JSRP1, AMER1, DKKL1, STIM2, CCDC82, P2RX7, TAS2R60, PLXDC2, ZNF510, DNHD1, HIP1, YIPF5, CLIP2, DYNC2LI1, APOBEC4, MAGEA12, ZNF821, CSN1S1, ZNF683, FRMPD1, SAT2, FUS, TICAM2,
SPATA45, REPS1, HNF1A, PELI2, COQ10B, SPAG7, SCGB1D4, DSC3, ZNF627, KCNH4, GDPD2, PRKAR2B, GORASP2, DUOX1, F5, FAM111B, GJA4, ABCG2, GPM6B, ZNF486, FUT3, ZBTB7B, CNOT10, RNF126, ST3GAL6,
NFAM1, MC4R, PDE7B, FNDC11, TMEM185A, POLR3G, RNASE1, WIPI2, ACBD4, TMEM106B, P2RY10, RAB41, KCNJ3, RECQL5, IRAK1BP1, C12orf60, ZPLD1, SPMIP10, CABP4, CIDEB, SERPINE1, A2ML1, CTDSPL2, AZIN2, FRMD8,
SLC35F6, TOMM7, NEUROD2, SLC5A11, KNSTRN, NAB1, ZNF528, TMPRSS13, NRAS, SIRPB2, ALDH6A1, DPPA4, BPHL, PBLD, CCNG2, CPNE3, PGAP4, M1AP, IL33, ELAVL3, FOXB1, CFAP91, GLT6D1, NEUROD4, TSSK3,
PCDHA4, VSNL1, LYRM1, IGFL3, ITLN1, KRTAP6-1, BTN3A1, TAS2R42, ETHE1, STK32B, PHF19, PDZD9, RNF167, BROX, RGS7BP, BFSP2, SPINK6, C15orf62, GLP2R, SERPINB4, KDM5B, PTH1R, THAP9, TRAPPC3L, LRRFIP2,
IREB2, TET2, TMEM215, RBM24, OCIAD1, ATP6V1B1, ABRA, ZNF551, SLC8A1, NAT2, TCN2, BCAM, TRAFD1, PSD2, EPHX4, ZBTB41, LGR5, PHF24, C11orf42, IFI35, NFXL1, KLF9, ZAP70, DCPH1, CARD6,
EBPL, NUSAP1, SPIN4, CYB5R5, WIPF3, AKR1B15, FAM25A, TMEM160, SPIN1, FAM9C, HADH, MSANTD3, CLEC2B, CXCL10, RABGAP1, ZNF43, ADSS1, NME5, ESD, VRTN, PILRA, COMMD6, PAQR4, FGL2, ZNF506,
PLEKHO1, DOK1, RB1CC1, FAM229B, ATG12, SOAT2, ARMC8, EFCAB5, LRIT3, UTS2, FAM177A1, BBIP1, CNOT6L, UGT1A7, FGF5, SEMA4A, CA2, ARHGEF9, CTNNB1, TECPR1, SCG3, CCDC138, PLA2G15, RFX1, RAB1A,
CCDC175, MAPK8, SLC25A35, NFU1, JAM2, EHD4, ING5, PPM1K, BPIFA2, TMEM91, TTC7A, MX2, GOT1, ABCG5, NFE2, HMGA2, GHRHR, OTOF, ESCO2, VPS26A, COL2A1, TMEM35A, PYDC1, CISD3, IL31RA,
ASIC2, IPMK, TSSK2, NR1D2, RAB28, ANKIB1, H4C2, ABHD16A, SERPINE2, KLLN, FZD2, NCOA7, STEAP3, GJB2, PIPOX, SSR3, KMT2E, CD96, NKX3-1, SCLT1, CASP10, REG1A, KRTAP19-6, ABHD13, OMA1,
CA1, BCL7B, PARP15, PPP4R1, CLDN17, PMM1, RUFY3, ABCC8, ZNF688, TXNDC5, NACAD, NTN3, RAPGEF6, APPBP2, FTHL17, RSPRY1, MATCAP2, GAD1, IFT122, ASIC1, MYOM1, SLC26A3, PHOSPHO2, PIERCE1, ZG16B,
TTC9, CYFIP1, SNAI3, ST8SIA6, EPM2A, PDIA5, KIF9, UBTD1, RAB15, NDST2, PYCARD, LYPD6, KLHL22, BMPR1A, THRA, ARL4A, COBLL1, TMPRSS11A, ELF1, PKN3, LMO1, H3C6, SERPINA1, CD40LG, SLC25A17,
GALNT9, CFAP47, ERBIN, SSUH2, TIAM2, TSACC, SRSF5, TCF7L2, BTN3A2, NDRG2, ACP5, PLA2G4D, TSC2, NHERF4, SMIM2, TRIM69, SYNDIG1L, HLA-DQA1, NLRP1, MBNL2, LRCH1, RBP4, PKLR, FATE1, HHAT,
PWWP3B, ABHD12, RNASE6, GADD45G, SDR9C7, BEND6, SUSD5, RTN1, PRLR, IMPA1, LAT, H3C2, TOX2, ZBED2, CNST, PLPP7, PATE1, TMEM205, TBC1D26, NCR1, RASGRF2, ORC2, GJC3, CFAP97D1, UNC5C,
ODAM, C5orf34, MYOM2, THEMIS2, METTL25B, SPOCD1, TAS2R9, SLC20A1, CXCL3, ZMIZ2, GPR152, KEL, ARHGAP35, GOLPH3, KCNIP3, LEMD1, C3orf18, HSPBP1, PDYN, IFIT5, SLC35A2, PPY, CEP44, MNS1, TJP2,
NTMT1, GRAMD2A, THUMPD2, ERAP2, CAPSL, ANKRD1, CPB2, SLC35D2, ITPRID2, CCDC34, CYP2C8, ZBTB8B, ACOT6, SPATS2, SMLR1, CEACAM19, ENHO, TET1, GIPC3, GJB1, MALSU1, GAL3ST3, SDCCAG8, TMEM88, RNASE4,
MARCKS, KNG1, PACSIN1, CCRL2, FAR2, PGLYRP2, FERMT1, ATOH8, GDPD5, DCST1, HACD4, LAMC1, MDFI, GPR179, PJVK, CHRM1, SH3BGR, PDE8B, SLC4A8, KRTAP20-1, GNG7, PRR11, NAPB, ANO9, SPAST,
GBP4, C5orf15, IER3IP1, NSUN7, HLA-DPA1, SYT11, CCDC159, WDR54, MEX3A, KHDRBS3, WFDC8, FRAS1, CTLA4, UBE2L6, SELE, BPIFB4, STARD5, HPX, ASPH, DMAC2, H2BC26, ANKRD22, TNFSF18, PTHLH, MACROH2A2,
UBL4B, ANKRD30A, SPIN3, ATG9A, PTGS1, OMG, CPO, CXCR3, MPO, ZNF439, TMEM204, POGK, GALNT4, WASF1, BAD, KCNRG, SAMD4B, DNM1, GLOD5, PTPN18, MAP9, HDHD5, METAP1D, GARIN2, TOB2,
FAM241B, GNA12, ACVR1, ZNF70, STK31, CRACR2A, CDCA7L, TRIM63, CNGA3, ZNF682, INO80D, CEP78, SCARA5, ITGB3BP, PUS10, TNFAIP1, SIM1, EXOC2, TSPYL4, NTM, C10orf62, ZNF23, SLPI, AARSD1, LRRC63,
MS4A10, IFT38, TCF23, PDLIM1, CYBB, DHRS13, LRRC8A, CAPN3, NDUFA5, SNX8, RNF181, CRADD, SPDYA, KCNN1, HCN4, GSDMD, SIRPD, GNRH1, FRZB, WASF3, EDDM3B, SLC6A1, IGIP, USP45, PDIA6,
SPAG9, SLC25A25, LSP1, NXT2, HOMEZ, MAP3K2, DCST2, CCDC134, LYSMD1, TGM3, CCBE1, RIT1, DRD1, HECA, LMBR1, KIF2A, FSIP1, C19orf38, PDE4B, CDKL4, PLA2G4B, C3, ARLN, CACNG2, HSP90AB1,
SLC31A1, COP1, BOD1L2, FMR1, KLK2, ECRG4, NMS, NREP, REG4, PLAUR, TCP11L2, TEX15, CHKA, DNAI4, PRRT1, ARL13B, HELLS, LCN2, ORMDL2, FAM133A, GPRC5B, PRMT9, MUC15, KEAP1, BTBD3,
CEP152, DBT, LRRN4, CCNY, PRKAG2, IL32, QTRT1, FNBP1, LPA, DOC2A, NOXO1, CABYR, NUP210, TYR, SLAMF6, NCOA4, FKBP3, RNF183, IL2, RYR3, NCS1, TSPO, RAG2, FANCD2OS, SMKR1,
CNN3, EYA1, CMTM4, CA14, SLC35C1, GPR85, AMPD1, TMEM109, PDGFD, GRM3, INKA2, KCNA1, KLF4, GLP1R, STYXL1, RTKN, PHF20, ACTL10, MCEE, TSPAN13, HSD17B6, CKLF, B3GALNT1, CD3G, FAM124B,
CITED1, TMEM87A, EIF4H, GRHL3, H4C5, SLC49A3, SAP130, FAM216A, TCF15, MIX23, CLDN15, C2orf78, IKZF4, MOSPD2, WFDC11, SLC22A6, SRC, CLTCL1, CD72, MCU, CHST15, THNSL2, RAPGEF3, KREMEN2, PCDHB10,
DEFB118, CHRNB3, CFAP141, H2BC17, AKR7A3, ZNRF3, AOC1, VTCN1, SLC5A7, CEP20, GSS, HABP4, CYP1A2, TP53I13, ZFPL1, MUC22, PCSK1, TMEM270, TMEM92, CETP, OTUB1, CPN1, CD22, RGS6, SLC30A8,
GJB6, SMYD1, ZFP90, SLC9D1, CS, CCDC166, TMEM252, SDHAF1, POM121L2, ZNF248, RIPPLY3, CSNK1A1L, VSIG10, HEXIM2, RTP3, PAK1, FAM124A, FAM227B, CANX
